Organism: Homo sapiens
Source: Gene Ontology annotations
Aspect: biological process
Evidence codes: IBA biological aspect of ancestor; IDA direct assay; IEA electronic annotation; IGI genetic interaction; IMP mutant phenotype; ISS sequence or structural similarity

Genes annotated directly (10):
- WNK1 (WNK lysine deficient protein kinase 1): involved in, IMP (occurs in T cell) PMID:27400149
- MAPK7 (mitogen-activated protein kinase 7): involved in, IGI with UniProtKB:Q62862 PMID:20551324
- IL10 (interleukin 10): involved in, ISS; IEA
- MYADM (myeloid associated differentiation marker): involved in, IDA PMID:23264465; IBA
- ADIPOQ (adiponectin, C1Q and collagen domain containing): involved in, IDA PMID:10604883
- IL1RN (interleukin 1 receptor antagonist): involved in, IDA PMID:2139180
- MIR221 (microRNA 221): involved in, IDA (occurs in cholangiocyte; part of inflammatory response) PMID:20110463
- KLF4 (KLF transcription factor 4): involved in, IDA PMID:20551324
- APOA1 (apolipoprotein A1): involved in, IDA PMID:21571275
- MAP2K5 (mitogen-activated protein kinase kinase 5): involved in, IEA; ISS PMID:20551324

GO term: negative regulation of heterotypic cell-cell adhesion
Any process that stops, prevents, or reduces the frequency, rate, or extent of heterotypic cell-cell adhesion.
Identifier: GO:0034115
Parent terms: is a negative regulation of cell-cell adhesion; is a regulation of heterotypic cell-cell adhesion; is a regulation of cell-cell adhesion involved in gastrulation
Regulates: negatively regulates heterotypic cell-cell adhesion
